RPS7A
Saccharomyces cerevisiae, YeastEnrichr library PPI Hubs BioGRID 2018

Set type: interaction partners of the named gene

Genes (81):
- RLI1 (Fe-S cluster-binding ribosome biosynthesis protein)
- PAT1 (deadenylation-dependent mRNA-decapping factor PAT1)
- ULP2 (SUMO protease ULP2)
- UTP9 (Utp9p)
- NOC4 (ribosome biosynthesis protein NOC4)
- NAB2 (mRNA-binding protein NAB2)
- LSM3 (U4/U6-U5 snRNP complex subunit LSM3)
- ESF2 (RNA-binding ATPase activator ESF2)
- NIP1 (translation initiation factor eIF3 core subunit c)
- PRP19 (E3 ubiquitin-protein ligase PRP19)
- FAP7 (nucleoside-triphosphatase)
- FAF1 (Faf1p)
- RPG1 (translation initiation factor eIF3 core subunit a)
- SAM50 (SAM complex subunit SAM50)
- NOT5 (CCR4-NOT core subunit NOT5)
- BFR1 (Bfr1p)
- CPR6 (peptidylprolyl isomerase CPR6)
- SUP45 (translation termination factor eRF1)
- NOP14 (snoRNA-binding rRNA-processing protein NOP14)
- UBP3 (mRNA-binding ubiquitin-specific protease UBP3)
- SSB2 (Hsp70 family ATPase SSB2)
- PWP2 (snoRNA-binding rRNA-processing protein PWP2)
- SHR3 (Shr3p)
- MLP2 (Mlp2p)
- UTP22 (rRNA-processing protein UTP22)
- VAM6 (Vam6p)
- KRE33 (ribosome biosynthesis protein KRE33)
- SNL1 (Snl1p)
- MPP10 (rRNA-processing protein MPP10)
- TOM1 (E3 ubiquitin-protein ligase TOM1)
- NOB1 (rRNA-binding endoribonuclease)
- RPL16A (60S ribosomal protein uL13 RPL16A)
- BRE5 (Bre5p)
- TSR1 (small subunit rRNA maturation protein TSR1)
- SCP160 (Scp160p)
- CSL4 (exosome non-catalytic core subunit CSL4)
- ECM29 (Ecm29p)
- TIF5 (translation initiation factor eIF5)
- DHH1 (DExD/H-box ATP-dependent RNA helicase DHH1)
- TMA46 (translation machinery-associated protein TMA46)
- KTI11 (Kti11p)
- DOM34 (ribosome dissociation factor DOM34)
- ZUO1 (zuotin)
- RVB1 (RuvB family ATP-dependent DNA helicase pontin)
- NAF1 (RNA-binding snoRNP assembly protein)
- MOT2 (CCR4-NOT core ubiquitin-protein ligase subunit MOT2)
- ESC1 (Esc1p)
- RPS7B (40S ribosomal protein eS7 RPS7B)
- SPB4 (ATP-dependent RNA helicase SPB4)
- DSN1 (MIND complex subunit DSN1)
- RIO2 (protein kinase RIO2)
- LSG1 (ribosome biogenesis GTPase LSG1)
- TMA108 (Tma108p)
- TIF35 (translation initiation factor eIF3 core subunit g)
- PUF2 (Puf2p)
- SSZ1 (ribosome-associated complex protein SSZ1)
- NOP6 (Nop6p)
- KRR1 (ribosome biosynthesis protein KRR1)
- RSP5 (NEDD4 family E3 ubiquitin-protein ligase)
- PRP43 (DEAH-box ATP-dependent RNA helicase PRP43)
- UBC
- VID30 (glucose-induced degradation complex subunit VID30)
- COQ9 (ubiquinone biosynthesis protein COQ9)
- LSM1 (Lsm1p)
- PHO4 (phosphate-sensing transcription factor PHO4)
- LTV1 (ribosome biogenesis protein LTV1)
- RPF2 (rRNA-binding ribosome biosynthesis protein RPF2)
- RLP7 (Rlp7p)
- VID24 (glucose-induced degradation complex subunit VID24)
- RPN10 (proteasome regulatory particle base subunit RPN10)
- RPA43 (DNA-directed RNA polymerase I subunit RPA43)
- GIS2 (mRNA-binding translational activator GIS2)
- CRM1 (exportin CRM1)
- HCA4 (RNA-dependent ATPase HCA4)
- SRO9 (Sro9p)
- RVB2 (RuvB family ATP-dependent DNA helicase reptin)
- ENP1 (snoRNA-binding rRNA-processing protein ENP1)
- SWH1 (oxysterol-binding protein related protein SWH1)
- ORC1 (origin recognition complex subunit 1)
- SSB1 (Hsp70 family ATPase SSB1)
- NOP58 (RNA-processing protein NOP58)
